Organism: Saccharomyces cerevisiae S288C
Source: Alliance of Genome Resources disease annotations
Evidence codes: IEA electronic annotation

Associated genes (1):
- CRD1 (cardiolipin synthase): implicated via orthology, IEA based on CRLS1 (Hsa)

Disease: combined oxidative phosphorylation deficiency 57
A combined oxidative phosphorylation deficiency that has material basis in compound heterozygous or homozygous mutation in the CRLS1 gene on chromosome 20p12.
Identifier: DOID:0070430
Synonyms: COXPD57
Parent terms: is a autosomal recessive disease; is a combined oxidative phosphorylation deficiency
